Disease: lower respiratory tract disease
Species: Homo sapiens
Database: Alliance of Genome Resources disease annotations
Description: A respiratory system disease which involves the lower respiratory tract.
Identifier: DOID:0050161
Parent terms: is a respiratory system disease
Child terms with annotated genes: bronchial disease (722); pleural disease (64); lung disease (1269)
Further genes annotated only to more specific terms: 1288
Evidence codes: IAGP association of genotype and phenotype

Associated genes (1):
- FUT2 (fucosyltransferase 2 (H blood group)): implicated, IAGP PMID:30376117
